GO term: regulation of fibroblast migration
Species: Rattus norvegicus
Database: Gene Ontology annotations
Description: Any process that modulates the rate, frequency or extent of fibroblast cell migration. Fibroblast cell migration is accomplished by extension and retraction of a pseudopodium.
Identifier: GO:0010762
Synonyms: regulation of fibroblast cell migration
Parent terms: is a regulation of cell migration
Regulates: regulates fibroblast migration
Child terms with annotated genes: positive regulation of fibroblast migration (22); negative regulation of fibroblast migration (14); regulation of hepatic stellate cell migration (4)
Aspect: biological process
Evidence codes: IDA direct assay; IEA electronic annotation; ISO sequence orthology; ISS sequence or structural similarity

Genes annotated directly (7):
- Wdpcp (WD repeat containing planar cell polarity effector): acts upstream of or within, ISO
- Rffl (ring finger and FYVE-like domain containing E3 ubiquitin protein ligase): involved in, ISS; ISO
- Prr5l (proline rich 5 like): involved in, ISS; ISO
- Rac1 (Rac family small GTPase 1): involved in, ISO
- Mta2 (metastasis associated 1 family, member 2): involved in, IDA PMID:24468085
- Cln3 (CLN3 lysosomal/endosomal transmembrane protein, battenin): involved in, ISO
- Gna12 (G protein subunit alpha 12): involved in, ISS; IEA; ISO

Genes annotated directly: involved in, IEA; ISO (6):
Appl2, Coro1c, Rcc2, Sdc4, Appl1, Fer

Further genes annotated to more specific terms (35):
- Acta2 (actin alpha 2, smooth muscle)
- Actr3 (actin related protein 3)
- Adipor2 (adiponectin receptor 2)
- Ager (advanced glycosylation end product-specific receptor)
- Akap12 (A-kinase anchoring protein 12)
- Akt1 (AKT serine/threonine kinase 1)
- Arhgap4 (Rho GTPase activating protein 4)
- Bag4 (BAG cochaperone 4)
- Braf (B-Raf proto-oncogene, serine/threonine kinase)
- Cygb (cytoglobin)
- Ddr2 (discoidin domain receptor tyrosine kinase 2)
- Dmtn (dematin actin binding protein)
- Fgf2 (fibroblast growth factor 2)
- Fgfr1 (Fibroblast growth factor receptor 1)
- Has1 (hyaluronan synthase 1)
- Hyal2 (hyaluronidase 2)
- Itgb1 (integrin subunit beta 1)
- Itgb1bp1 (integrin subunit beta 1 binding protein 1)
- Itgb3 (integrin subunit beta 3)
- Macir (macrophage immunometabolism regulator)
- Mir19a (microRNA 19a)
- Mir19b1 (microRNA 19b-1)
- Mir19b2 (microRNA 19b-2)
- Mmp1 (matrix metallopeptidase 1)
- Mrtfa (myocardin related transcription factor A)
- Pak1 (p21 (RAC1) activated kinase 1)
- Pak3 (p21 (RAC1) activated kinase 3)
- Prkce (protein kinase C, epsilon)
- Ptk2 (protein tyrosine kinase 2)
- Slc8a1 (solute carrier family 8 member A1)
- Tgfb1 (transforming growth factor, beta 1)
- Thbs1 (thrombospondin 1)
- Tsc2 (TSC complex subunit 2)
- Uts2 (urotensin 2)
- Zeb2 (zinc finger E-box binding homeobox 2)
